Organism: Drosophila melanogaster
Source: Alliance of Genome Resources disease annotations
Evidence codes: IEA electronic annotation

Associated genes (1):
- whd (withered): implicated via orthology, IEA based on CPT1C (Hsa)

Disease: hereditary spastic paraplegia 73
A hereditary spastic paraplegia that has material basis in mutation in the CPT1C gene on chromosome 19q13.
Identifier: DOID:0110818
Synonyms: autosomal dominant spastic paraplegia 73; autosomal dominant spastic paraplegia type 73; SPG73
Parent terms: is a autosomal dominant disease; is a hereditary spastic paraplegia
